Organism: Macaca mulatta
Source: Gene Ontology annotations
Aspect: biological process
Evidence codes: IEA electronic annotation

Genes annotated directly: involved in, IEA (6):
- PDGFB (platelet derived growth factor subunit B)
- PDCD4 (programmed cell death 4)
- NFATC3 (nuclear factor of activated T cells 3)
- NFATC1 (nuclear factor of activated T cells 1)
- DNMT1 (DNA methyltransferase 1)
- NFATC2 (nuclear factor of activated T cells 2)

GO term: negative regulation of vascular associated smooth muscle cell differentiation
Any process that stops, prevents or reduces the frequency, rate or extent of vascular smooth muscle cell differentiation.
Identifier: GO:1905064
Synonyms: down regulation of vascular associated smooth muscle cell differentiation; down regulation of vascular smooth muscle cell differentiation; down regulation of VSMC differentiation; down-regulation of vascular associated smooth muscle cell differentiation; down-regulation of vascular smooth muscle cell differentiation; down-regulation of VSMC differentiation
Parent terms: is a negative regulation of smooth muscle cell differentiation; is a regulation of vascular associated smooth muscle cell differentiation
Regulates: negatively regulates vascular associated smooth muscle cell differentiation
